ICD10:G249
Homo sapiens, DISEASES (Jensen lab), knowledge channel; confidence from 1 to 5

Genes annotated directly (3):
- DEPDC5 (DEP domain containing 5, GATOR1 subcomplex subunit): confidence 5, MedlinePlus
- KCNA1 (potassium voltage-gated channel subfamily A member 1): confidence 5, MedlinePlus
- CHRNA4 (cholinergic receptor nicotinic alpha 4 subunit): confidence 5, MedlinePlus

Genes annotated directly: confidence 4, UniProtKB-KW (38):
AOPEP, ACTB, ATP5MC3, KMT2B, GNAL, GSX2, WARS2, TMEM151A, KCTD17, MECR, HPCA, ANO3, SHQ1, SLC18A2, MT-ND4, SGCE, BCAP31, DRD5, ACBD6, TOR1A, COL6A3, TSPOAP1, PLA2G6, VPS11, EIF2AK2,
SLC39A14, TIMM8A, KCNN2, TUBB4A, FITM2, SLC6A3, SLC30A10, MT-ND6, NR4A2, KCNA4, NUP54, VPS16, CIZ1

Genes annotated directly: confidence 5, MedlinePlus | confidence 4, UniProtKB-KW (10):
ATP1A3, GCH1, PNKD, PRKRA, PRRT2, SLC2A1, SPR, TAF1, TH, THAP1
